Gene set: Cicatricial pemphigoid
Species: Homo sapiens
Database: Enrichr library Rare Diseases GeneRIF Gene Lists
Set type: genes associated with a disease
Resource: https://www.ncbi.nlm.nih.gov/gene/about-generif

Genes (18):
- NTRK1 (neurotrophic receptor tyrosine kinase 1)
- SERPINH1 (serpin family H member 1)
- NGF (nerve growth factor)
- IL1A (interleukin 1 alpha)
- PTGER3 (prostaglandin E receptor 3)
- IFNG (interferon gamma)
- TNFRSF1B (TNF receptor superfamily member 1B)
- HLA-DQB1 (major histocompatibility complex, class II, DQ beta 1)
- CDH1 (cadherin 1)
- LAMB3 (laminin subunit beta 3)
- IL4 (interleukin 4)
- CDH3 (cadherin 3)
- IL13 (interleukin 13)
- IL5 (interleukin 5)
- IL1RN (interleukin 1 receptor antagonist)
- TGFB1 (transforming growth factor beta 1)
- IL1B (interleukin 1 beta)
- ACTA2 (actin alpha 2, smooth muscle)
